Organism: Homo sapiens
Source: Harmonizome dataset GeneRIF Biological Term Annotations
Set type: biological term
Association: gene-biological term associations from literature-supported statements describing functions of genes
Measurement: association by literature curation

Genes (233):
CXCL9 HLA-DRB5 FGF2 BDNF CCL17 CDH1 CXCR4 IL1B PTGDS AMBP BPIFB1 MMP2 TNFSF13 TRB DCN FOXF1 NKX2-1 ITGAE FAN1 IL22 CCR5 NCAM1 NR3C2 CYP19A1 ANO1
SELL SFTPD CCN2 C5 CD36 UBE3A MUC5B FGF3 AQP3 AKT1 ALOX5 ARID1B FGF10 ESR1 TNC RNASE3 KITLG PAX2 ITGAM TERT IGF1R MMP7 IL10 TP53 KCNN4
ST2 SIM1 FGF4 ARPP21 TRPV1 EHMT1 HADHAP1 TEK CRLF2 SOD3 TNFRSF12A CMA1 IGF1 PLTP MIF CYP11A1 AKR1B10 IFIH1 CCL21 GC IL13 VIM CXCL12 ICAM1 PDGFD
EPAS1 FOSL1 IL33 HGF KMT2A COL1A1 TLR2 PGR SDC1 TINF2 RUNX1 SPP1 CCL18 ACTA2 WDR1 MMP3 VKORC1 ACTG2 CX3CR1 RELN TCF4 TNF POSTN CYP11B2 PDGFC
NOTCH1 HP CDH2 CXCR3 MET TGFB1 CTSK IL13RA2 VEGFA CCL2 PTGS2 CD34 RUNX1T1 TMPRSS2 IL6 GSK3B AGT TERF2 HRH1 SFTPC AFF3 STX2 MMP9 CCL5 TIMP2
ATRX F2RL1 CYP2C9 NF2 TRPM7 CRP ABCA3 GJA1 UPK3A HBEGF MYC SFTPA1 SCN9A NPPB NGF LEP IL4R NOD2 NOG ACP6 CYP2C19 BGN CXCL17 MAPK3 SHANK3
PLAU ZIC4 P2RY2 ITGB2 HMOX1 SLC20A1 APP CXCL8 FN1 HIF1A TLR4 TARS1 UMOD PTX3 EGFR CAV1 FIP1L1 ITGA2 NTF3 RS1 MYH7 MAGI2 ESR2 MMP1 S100A9
GHRL IL13RA1 PDPN TACR1 CBL TNFSF13B MUC1 NTSR1 EGF MAPK1 PECAM1 SMAD3 ADM XRCC5 COL3A1 MECP2 TIMP1 BMP4 TNFSF14 IL17A BCL2 RNF148 PTPN11 SHH LGALS9
CLASP2 AQP2 SNCA ANGPT4 PLA2G7 TNFSF10 PPARG SMAD7 RBP1 AGER ICOS CD44 CHIT1 CD209 CXCL10 HRH2 AGTR1 ERG MMP8 ETV1 CFLAR FOXP3 VCAN APC WNT5A
KIT VWF ZIC1 ITGB1 PDGFRA PLAUR TLR9 TERF2IP

Gene list: interstitial
